Organism: Drosophila melanogaster
Source: Alliance of Genome Resources disease annotations
Evidence codes: IEA electronic annotation

Associated genes (1):
- Pvr (PDGF- and VEGF-receptor related): marker via orthology, IEA based on KIT (Hsa)

Disease: uterine carcinosarcoma
A uterine body mixed cancer that has material basis in both endometrial carcinoma and sarcoma.
Identifier: DOID:6171
Synonyms: Carcinosarcoma of uterus; malignant mixed mesodermal (Mullerian) tumor; malignant mixed Mullerian tumor; Malignant mixed Mullerian tumour of uterus; mixed mesodermal (Mullerian) tumor; mixed mullerian sarcoma of uterus
Parent terms: is a uterine body mixed cancer; is a carcinosarcoma
